Organism: Mus musculus (genes given as human orthologs)
Source: Harmonizome dataset Allen Brain Atlas Adult Mouse Brain Tissue Gene Expression Profiles
Set type: tissue
Association: gene-tissue associations by differential expression of gene across tissues
Measurement: gene expression by in situ hybridization

High expression (365):
SIGLEC9, PUS7, APH1A, EIF4ENIF1, TACR2, HAL, MYO1A, ALMS1, SYCP3, KARS1, LYSMD1, RGSL1, RBIS, ATP4B, RAB32, P2RX3, BTBD6, CDKN2D, CPLANE2, ZNF559-ZNF177, METTL24, UNC93A, ADAM9, HAPLN1, RNF208,
GNE, ZNF511, DOK4, RBMS1, TWNK, TVP23A, PRXL2B, PIGX, ING1, AANAT, DRC3, CPLX1, SLC15A5, FAM169A, MRPL20, NFE2L2, PEX14, SCN9A, KRT28, EIF4B, FANCE, TRIM38, ITGAX, SLC4A8, DCUN1D4,
MOB3C, ECSCR, MS4A6A, NSUN5, SLC39A4, TRMT10A, TMPRSS5, SLC11A2, RTN3, MRPL58, WDTC1, NOD1, HARS1, HSD17B7, RAB2B, PTER, RHOV, ACRBP, ASB6, SAMD3, COPS9, LSM3, URB2, SLC2A6, DHRS7,
MFSD6, RRP12, BCKDK, SLC9D1, ATIC, CAVIN1, SRPRB, GHRH, E2F6, SETBP1, GHSR, CAPN1, OR13A1, TAS1R3, GALNT12, GLS, GPHA2, PPP2R2B, SCAND1, HIKESHI, CATSPER2, PIP4P2, BBS7, ACO2, METTL14,
DCAF15, PTGES3, HEBP2, GLB1L, DUSP28, ASIC5, DCN, UBE2V1, ST3GAL3, RPL35A, NOP9, SMIM20, KCNH2, ATP6V1A, CSNK2B, EIF2S3, ATP5IF1, VDAC3, SPINT4, REN, KLRG2, SELENOO, SIT1, TM2D1, TIGD4,
SPATA9, ADAMDEC1, ZNF519, MARF1, LRRC14, TMEM267, CYP2R1, PIGZ, GFUS, TSEN54, DDT, SIAH3, BACC1, NDUFB10, LSM4, RNF168, TXLNG, LRRIQ3, GPR157, RADX, WFIKKN1, DCDC1, PBRM1, ENGASE, WNT10B,
VEPH1, STPG3, KLHL24, PAQR3, SCARB1, ATMIN, NCCRP1, PAM16, ARL6IP6, MAP1LC3A, ZFP1, PARP16, DYNLT2B, SYNCRIP, MIEN1, GSC, SCFD1, FAM90A1, ASPG, PNPO, ZNF24, CHRM2, DNMT3A, WDFY4, MSH2,
UFC1, TYW2, FEZ2, PTH1R, DIPK1A, INSRR, ILRUN, TMEM147, CDC34, FASTK, AGFG2, BFSP1, MPZ, DDX28, CDK2AP1, PRELID3A, OCIAD1, NCOA7, HMGXB3, CYP2U1, MFSD8, ETV3, FMO3, WDFY3, REEP4,
SLC35B1, WDR89, PLAAT5, SLC10A1, UBE2N, NAA10, COL13A1, SERPINA3, MCC, VTA1, MAP1B, HEXIM1, PKD1L3, TERB2, ANKRD35, FFAR4, SGCB, IL18BP, FGF20, VAC14, CMTM2, CPNE1, MRPS21, HMX1, ARAP3,
GSTZ1, IHH, LIPI, COX5A, SI, HOXC6, MALL, TIMM21, PILRB, XKR9, ASTE1, NR2C2AP, VPS37A, COL14A1, CISD3, PIK3CG, SUDS3, SOX5, HLA-A, CCDC68, MYB, KIF26B, FSTL1, CDKL4, SNURF,
ANGPTL6, EHMT2, MARCHF2, PFN2, MICU3, CFDP1, RNF181, COMMD9, TMEM231, VAMP5, DTD1, HECTD1, TCF19, IL12RB1, LRSAM1, TAT, RGS10, SZT2, FZD8, DOCK8, CLN8, ACR, MRAP2, MTRES1, TAS2R1,
LIMK2, CLCN6, SLC24A1, IQCH, WDR81, SLC9A8, SVIP, MRPL39, WNT2B, SYNRG, DAD1, MPND, MUL1, NDUFB4, PCYOX1, ZC3HAV1L, ZNF800, TIRAP, SACK1B, HAUS1, RGS19, CABLES2, PAFAH1B1, FGFR1, METTL15,
GARIN2, KLF1, TK1, MRPS22, CDCP2, LIPE, FBXO31, PAQR7, COPS3, NEK3, PFDN1, EXOSC1, TOPBP1, BCAS3, UTS2B, FARSB, PCBP3, RBM3, CD151, ZNHIT1, TEX26, OSTF1, CBY2, SH3TC1, ADGRE1,
RARRES1, TM9SF2, YJU2B, BCL7B, NKRF, SYK, MTF1, CMAS, NFX1, PRKAB1, ATP4A, ABCA7, BLMH, SLC16A6, AAMDC, APOBEC4, ATP23, LIG1, TTC9, APLP1, GPR63, CXCL10, SLC5A6, NOD2, ENTPD1,
PSPN, MAP3K11, ACTR1A, MC4R, CUEDC2, PGP, CEP164, MRPL12, MBNL1, CCL1, ZNF654, PRSS41, ANXA4, STAB2, STIP1

Low expression (379):
C10orf53, PTK2, NSMCE4A, SAXO5, UGT2A2, SRPX2, DGKZ, CHAC2, LYG2, FBXL7, TAB2, CPXM2, ZNF334, RTL6, OXGR1, UGT2B17, HACL2, NCF2, MTMR4, KMT5B, ANKK1, DOCK5, RSPH14, MMP28, FXR2,
SVBP, RMI1, CNTROB, FOXH1, C9orf152, ZDHHC23, ALG3, CRIP3, RSBN1, RICTOR, DNASE1L3, IFRD2, MYNN, PRDM9, ECT2, IDO2, PAX3, RNASE12, EGFL7, SEMA4C, SLC23A1, TBC1D20, ILK, KATNAL1, MAN1A2,
TCEANC, TGS1, SLC39A1, PRSS33, TLL1, PDX1, TSPYL1, IFT38, C1QC, COCH, SASH3, CTSC, SQOR, NME7, CFB, RPE65, ELAPOR1, NR2F1, CXorf66, METTL8, TMEM245, MAST3, TTC8, EGFR, C1QA,
OR5J2, NIPAL2, LEFTY2, MFNG, ACOX1, CYP2C9, MPPED2, ZBTB33, AQP3, ZNF717, APOLD1, CCNJ, APIP, TMEM17, BANP, HOATZ, CCN5, HEPHL1, UNC79, SLC25A35, MMP10, PPFIBP1, MOV10, TMEM168, WLS,
SYNE2, NOX4, CHD3, FNDC8, ARFGAP3, LTBP1, CPSF7, TMEM82, POP1, RHOBTB2, OR9A2, KLK10, OR4B1, GPR3, SNAI1, EXOSC10, TJP2, API5, OR4D6, ANO1, SDCCAG8, SLC6A20, ZC3H10, EEF1G, MPV17L2,
IFITM5, SRSF7, NAA35, AGBL5, KIF16B, EIF4EBP1, RNF135, PSMG3, SULF2, LSR, ELMO2, MMP14, SNX24, XRCC2, TEX38, SOX18, NOL4L, CCNYL1, ANAPC16, SELL, KLRG1, RPL11, UBQLNL, APPL2, EFCAB5,
PTGER3, CILK1, WDR38, DPEP2, KDM5B, ESAM, VOPP1, EPB41L2, PDCD1, CLEC4M, FAM107A, SH3KBP1, POMGNT1, SUCO, EPS8L2, TOLLIP, SPATA2, GALM, MACROH2A1, STAT6, LRWD1, OCM, TUBGCP5, IFITM3, VPS37D,
ARAF, SPMAP1, GRAP, DNAJC4, SLC22A1, DGAT2, PGLYRP1, RP1L1, FAM47A, DDX3X, OR56A3, GUCY2C, GPX8, C5orf46, AMMECR1L, MYOG, RNF24, MYT1L, DPY19L3, SLC51B, CHRDL1, NUCKS1, CYYR1, GRK3, PCDHGC3,
C7orf25, CDH12, CHRNA9, CLDN18, GPR132, GAMT, LYG1, PTPDC1, VPS52, RLN1, USP2, CEMIP, MMP12, HMG20A, CREG1, PIP5K1A, GPRC5C, PPEF1, ITGB8, CCBE1, GKN1, RIPK2, WDR26, CLMN, MYOD1,
LRRC8B, ATF7IP, ZNF471, UGGT2, ARIH2, NDEL1, KCNK15, ZNF267, SENP2, FBXO4, SP3, NCBP3, AIRIM, INPP1, ZNF664, NFKBIL1, ANG, SRSF6, MND1, HSPG2, SYBU, BRMS1, VGLL2, NT5C2, PROCR,
MS4A2, FAM234B, SLC11A1, IL12A, DAPK2, PTPRN2, ABHD13, CHMP6, ADGRA1, ADNP2, PTGIS, PNPLA1, ARID4A, BTBD7, ARHGEF5, SHISA2, SIKE1, ASPN, ADGRD1, TAF3, CYP7B1, APOF, LZIC, PIGL, ITGBL1,
PCK1, PCDHGA8, MADD, SNX15, BCAS1, KAT2A, TEX9, SMOX, SMARCC2, KCNJ9, B3GAT1, QSOX2, MIS12, TRAM1, VMAC, CDK17, XPO1, LIMS2, GTF2A1, NADK2, TPM3, RBM45, LACC1, PRR14, C7,
CTSA, IFT57, SLC1A2, NYX, ZFP28, MRPS17, TRIM55, OSBPL11, SPCS1, GTPBP10, TBC1D13, UBP1, AP3D1, PTBP1, LANCL3, TOM1, CTC1, WHR1, WWTR1, ZBTB11, UGT2A1, COQ8A, ECRG4, UPP1, PPAT,
PRND, PLTP, ZNF648, DNAAF3, SHANK2, TAFA3, IL17RE, PKM, IQGAP2, LNX2, TFCP2L1, APH1B, PIGN, CYBA, CNPY4, ARHGAP28, CLPS, ARG2, SPINK1, NHLH2, PSD2, MRGPRX4, KLF15, RPGR, CA7,
AGXT, DYNLRB2, BBS9, DUSP23, TBC1D10A, ZNF365, TDP1, SETDB1, CCL25, ITPA, TRMT2A, RAI14, SMYD1, CTDSP2, SEC61A1, MFGE8, SELENOW, PANK1, LRRC38, SPG21, KBTBD4, FBXO25, CYP11A1, SENP3, A3GALT2,
RELL1, PDE10A, SLC6A1, CUL1

Set: intermediate stratum of r8Lim
